Organism: Drosophila melanogaster
Source: Alliance of Genome Resources disease annotations
Evidence codes: IEA electronic annotation

Associated genes (1):
- whd (withered): implicated via orthology, IEA based on CPT1A (Hsa), Cpt1a (Mmu)

Disease: carnitine palmitoyltransferase I deficiency
A lipid metabolism disorder that is characterized by impaired mitochondrial oxidation of long chain fatty acids in the liver and kidneys resulting in episodes of illness- or fasting-induced hypoketotic hypoglycemia, and has material basis in autosomal recessive inheritance of homozygous or compound heterozygous mutation in the carnitine palmitoyltransferase 1A gene (CPT1A) on chromosome 11q13.
Identifier: DOID:0090129
Synonyms: carnitine palmitoyl transferase 1A deficiency; carnitine palmitoyl transferase 1 deficiency; carnitine palmitoyltransferase 1 deficiency; Carnitine Palmitoyltransferase IA Deficiency; carnitine palmitoyl transferase IA deficiency; CARNITINE PALMITOYLTRANSFERASE TYPE I DEFICIENCY
Parent terms: is a lipid metabolism disorder; is a hypoglycemia
